Organism: Macaca mulatta
Source: Gene Ontology annotations
Aspect: biological process
Evidence codes: IBA biological aspect of ancestor; IEA electronic annotation

Genes annotated directly: involved in, IEA (6):
TLK1, CLTRN, STXBP1, VAMP4, STXBP2, SNCA

Genes annotated directly: involved in, IBA (4):
VAMP1, VAMP2, VAMP3, VAMP8

GO term: SNARE complex assembly
The aggregation, arrangement and bonding together of a set of components to form a SNARE complex, a protein complex involved in membrane fusion; a stable ternary complex consisting of a four-helix bundle, usually formed from one R-SNARE and three Q-SNAREs with an ionic layer sandwiched between hydrophobic layers.
Identifier: GO:0035493
Parent terms: is a protein-containing complex assembly; part of vesicle fusion
